Highly expressed in Fibroblast embryonic
Mus musculus, miEAA, Cellular miRNAome Highly expressed mature

microRNAs (11):
- mmu-let-7i-5p
- mmu-miR-21a-5p
- mmu-miR-143-3p
- mmu-miR-148a-3p
- mmu-miR-222-3p
- mmu-miR-221-3p
- mmu-miR-127-3p
- mmu-miR-125b-5p
- mmu-miR-10a-5p
- mmu-miR-199a-3p
- mmu-miR-100-5p
